# MHC class II protein complex

Organism: Canis lupus familiaris
Source: Gene Ontology annotations
Aspect: cellular component
Evidence codes: IBA biological aspect of ancestor; IEA electronic annotation

A transmembrane protein complex composed of an MHC class II alpha and MHC class II beta chain, and with or without a bound peptide or polysaccharide antigen.

Genes annotated directly (1):
- HLA-DRA: part of, IEA

Genes annotated directly: part of, IBA (8):
- A0A8I3QZI7
- A0A8I3PB96
- B2M (beta-2-microglobulin)
- A0A8I3QCF9
- A0A8I3P6S7
- HLA-DQB2
- A0A8I3PTF6
- A0A8I3Q620

Genes annotated directly: part of, IEA; IBA (6):
- DLA-DQA1 (major histocompatibility complex, class II, DQ alpha 1)
- HLA-DMB
- DLA-DRB1 (MHC class II DLA DRB1 beta chain)
- HLA-DOA
- HLA-DMA
- A0A8I3P4A1

Identifier: GO:0042613
Parent terms: is a MHC protein complex
